# intramembranous ossification

Organism: Rattus norvegicus
Source: Gene Ontology annotations
Aspect: biological process
Evidence codes: IEP expression pattern; ISO sequence orthology; ISS sequence or structural similarity

Direct ossification that occurs within mesenchyme or an accumulation of relatively unspecialized cells.

Genes annotated directly (2):
- Git1 (GIT ArfGAP 1): involved in, ISS; ISO
- Ctsk (cathepsin K): involved in, IEP PMID:16193234

Genes annotated directly: acts upstream of or within, ISO (5):
Axin2, Col1a1, Fgf18, Mn1, Mmp2

Identifier: GO:0001957
Parent terms: is a direct ossification
